Term: endothelial cell
Species: Homo sapiens
Database: TISSUES (Jensen lab), knowledge channel; confidence from 1 to 5
Description: The main type of cell found in the inside lining of blood vessels, lymph vessels, and the heart.
Identifier: BTO:0001176
Parent terms: part of endothelium; part of heart; part of blood vessel endothelium
Child terms with annotated genes: vascular endothelial cell (62)
Aspect: BrendaTissueOBO

Genes annotated directly: confidence 4, UniProtKB-RC (115):
- APOL3 (apolipoprotein L3)
- FGD6 (FYVE, RhoGEF and PH domain containing 6)
- CCN2 (cellular communication network factor 2)
- ADAMTS1 (ADAM metallopeptidase with thrombospondin type 1 motif 1)
- CDC5L (cell division cycle 5 like)
- CHST2 (carbohydrate sulfotransferase 2)
- KIF20A (kinesin family member 20A)
- EIF3M (eukaryotic translation initiation factor 3 subunit M)
- KCNIP2 (potassium voltage-gated channel interacting protein 2)
- FADD (Fas associated via death domain)
- VWF (von Willebrand factor)
- SCARF1 (scavenger receptor class F member 1)
- ZNF580 (zinc finger protein 580)
- IDS (iduronate 2-sulfatase)
- CD109 (CD109 molecule)
- GP1BA (glycoprotein Ib platelet subunit alpha)
- VCAM1 (vascular cell adhesion molecule 1)
- HERPUD1 (homocysteine inducible ER protein with ubiquitin like domain 1)
- RIPK1 (receptor interacting serine/threonine kinase 1)
- SNN (stannin)
- POLI (DNA polymerase iota)
- FOCAD (focadhesin)
- NDST1 (N-deacetylase and N-sulfotransferase 1)
- HERC6 (HECT and RLD domain containing E3 ubiquitin protein ligase family member 6)
- S1PR1 (sphingosine-1-phosphate receptor 1)
- CFLAR (CASP8 and FADD like apoptosis regulator)
- ESM1 (endothelial cell specific molecule 1)
- POGLUT2 (protein O-glucosyltransferase 2)
- PLXDC1 (plexin domain containing 1)
- IFITM3 (interferon induced transmembrane protein 3)
- AKAP12 (A-kinase anchoring protein 12)
- TACC2 (transforming acidic coiled-coil containing protein 2)
- FLNB (filamin B)
- NDRG1 (N-myc downstream regulated 1)
- SMAD7 (SMAD family member 7)
- CDCA8 (cell division cycle associated 8)
- RASD2 (RASD family member 2)
- P4HA3 (prolyl 4-hydroxylase subunit alpha 3)
- PDE4D (phosphodiesterase 4D)
- APOL2 (apolipoprotein L2)
- CHST1 (carbohydrate sulfotransferase 1)
- ANGPT2 (angiopoietin 2)
- ARL1 (ARF like GTPase 1)
- CDH5 (cadherin 5)
- ARL4A (ARF like GTPase 4A)
- ZNF71 (zinc finger protein 71)
- MED6 (mediator complex subunit 6)
- JAG1 (jagged canonical Notch ligand 1)
- TMEM204 (transmembrane protein 204)
- SKIL (SKI like proto-oncogene)
- SCFD2 (sec1 family domain containing 2)
- GNS (glucosamine (N-acetyl)-6-sulfatase)
- ACE (angiotensin I converting enzyme)
- ATRIP (ATR interacting protein)
- ZNF419 (zinc finger protein 419)
- TBXA2R (thromboxane A2 receptor)
- MMRN1 (multimerin 1)
- STYX (serine/threonine/tyrosine interacting protein)
- TXNDC17 (thioredoxin domain containing 17)
- ECE1 (endothelin converting enzyme 1)
- BMAL2 (basic helix-loop-helix ARNT like 2)
- TNFRSF25 (TNF receptor superfamily member 25)
- DGKZ (diacylglycerol kinase zeta)
- ITGA2 (integrin subunit alpha 2)
- THBS1 (thrombospondin 1)
- IRAK2 (interleukin 1 receptor associated kinase 2)
- RORA (RAR related orphan receptor A)
- DGKE (diacylglycerol kinase epsilon)
- PPP3CC (protein phosphatase 3 catalytic subunit gamma)
- NOD1 (nucleotide binding oligomerization domain containing 1)
- ERN1 (endoplasmic reticulum to nucleus signaling 1)
- EMCN (endomucin)
- RANBP1 (RAN binding protein 1)
- TNFAIP2 (TNF alpha induced protein 2)
- TGM2 (transglutaminase 2)
- FOSL2 (FOS like 2, AP-1 transcription factor subunit)
- ICAM2 (intercellular adhesion molecule 2)
- IL33 (interleukin 33)
- WDR26 (WD repeat domain 26)
- PTX3 (pentraxin 3)
- MYLK (myosin light chain kinase)
- NDOR1 (NADPH dependent diflavin oxidoreductase 1)
- PROCR (protein C receptor)
- VCL (vinculin)
- JAM2 (junctional adhesion molecule 2)
- UBAC1 (UBA domain containing 1)
- CXCR3 (C-X-C motif chemokine receptor 3)
- LAMC1 (laminin subunit gamma 1)
- LIPG (lipase G, endothelial type)
- FOSL1 (FOS like 1, AP-1 transcription factor subunit)
- SELE (selectin E)
- ANXA2 (annexin A2)
- RPL5 (ribosomal protein L5)
- PDSS1 (decaprenyl diphosphate synthase subunit 1)
- ADD2 (adducin 2)
- HHIP (hedgehog interacting protein)
- SCD5 (stearoyl-CoA desaturase 5)
- SLC13A4 (solute carrier family 13 member 4)
- PTGS2 (prostaglandin-endoperoxide synthase 2)
- GATA2 (GATA binding protein 2)
- PLTP (phospholipid transfer protein)
- FIBP (FGF1 intracellular binding protein)
- ZNF211 (zinc finger protein 211)
- OTOGL (otogelin like)
- COX7A2 (cytochrome c oxidase subunit 7A2)
- ZRANB1 (zinc finger RANBP2-type containing 1)
- FBXO9 (F-box protein 9)
- ABI1 (abl interactor 1)
- DOCK5 (dedicator of cytokinesis 5)
- CSGALNACT2 (chondroitin sulfate N-acetylgalactosaminyltransferase 2)
- FN1 (fibronectin 1)
- RIPK2 (receptor interacting serine/threonine kinase 2)
- ATP7A (ATPase copper transporting alpha)
- TNFAIP1 (TNF alpha induced protein 1)
- ECSCR (endothelial cell surface expressed chemotaxis and apoptosis regulator)
